glucocorticoid catabolic process
Rattus norvegicus, Gene Ontology annotations

The chemical reactions and pathways resulting in the breakdown of glucocorticoids, hormonal C21 corticosteroids synthesized from cholesterol.

Identifier: GO:0006713
Synonyms: glucocorticoid breakdown; glucocorticoid catabolism; glucocorticoid degradation
Parent terms: is a steroid catabolic process; is a glucocorticoid metabolic process
Aspect: biological process
Evidence codes: IDA direct assay; IEA electronic annotation; ISO sequence orthology

Genes annotated directly (2):
- Hsd11b1 (hydroxysteroid 11-beta dehydrogenase 1): involved in, IDA PMID:12460758; IEA; ISO
- Ywhah (tyrosine 3-monooxygenase/tryptophan 5-monooxygenase activation protein, eta): involved in, IEA; ISO
